Organism: Rattus norvegicus
Source: miEAA, GO Annotations indirect mature

microRNAs (1):
rno-miR-195-5p

microRNA set: lipoprotein particle (GO:1990777)
